Chrysocyon brachyurus: curated Gene Ontology annotations
Source: UniProt-GOA
Evidence codes: ISS sequence or structural similarity

mitochondrial inner membrane (cellular component, GO:0005743)
- MT-CO2 (Cytochrome c oxidase subunit 2): located in, ISS

respiratory chain complex IV (cellular component, GO:0045277)
- MT-CO2: part of, ISS

cytochrome-c oxidase activity (molecular function, GO:0004129)
- MT-CO2: enables, ISS; contributes to, ISS
